# Progeria

Organism: Homo sapiens
Source: Harmonizome dataset DisGeNET Gene-Disease Associations
Set type: disease
Association: gene-disease associations curated from genetic association studies
Measurement: genetic association by data aggregation from genome-wide association and other genetic association studies

OMIM mapping confirmed by DO. [SN]. (Human Disease Ontology, DOID_3911)

Genes (112):
ERCC1 TP53BP1 ACTB ERCC6 CDH5 GGTLC3 TIMP1 ATM LMNB1 RAD51 RARB NQO1 PLA2G1B CRP SETD2 LEMD2 TWIST2 SUN1 XPA TNFRSF11B AKT1 GADD45B GH1 TPR CTC1
SIRT6 SOX2 PLB1 CTNNB1 MDM2 GOLGA6A SQSTM1 A2M PRKAA1 POU5F1 VDR PRKAB1 PRKAA2 IGF1 PLG MXD1 PRELP H2AX ICMT ANK3 GTF2H5 KLF4 GLB1 APRT PECAM1
BGLAP KL PLA2R1 ERCC4 YWHAZ BRCA1 ERCC2 HMOX1 ALDH18A1 WRN GGT1 SREBF1 GABPA MGME1 NFE2L2 ELN LMNB2 ALPL KCNMA1 CD55 HDAC2 SIRT1 CDKN2A AMPD1 ZMPSTE24
ADIPOQ FGF23 BANF1 ROS1 XPO1 GGCT BUB1B SRSF5 SRSF1 PYCR1 HTRA2 GJA1 ING1 RAN DES EHMT1 SMURF2 ACAN SFN MTOR FDPS PRPS1 FOXM1 GFAP ROBO3
TNPO1 HFM1 NAT10 EDIL3 RCBTB1 TP53 HIP1 LMNA SOST MFAP1 SRSF6 SPRTN

Link: https://www.disgenet.org/browser/0/1/0/C0033300
